Clonostachys rosea: curated Gene Ontology annotations
Source: UniProt-GOA
Evidence codes: IDA direct assay; ISS sequence or structural similarity

killing of cells of another organism (biological process, GO:0031640)
- Q873R3 (Alkaline serine protease): involved in, IDA in interaction with taxon 6233

serine-type endopeptidase activity (molecular function, GO:0004252)
- Q873R3: enables, IDA

toxin activity (molecular function, GO:0090729)
- Q873R3: enables, IDA in interaction with taxon 6233

extracellular region (cellular component, GO:0005576)
- Hyd2 (Class II hydrophobin 2): located in, ISS
- Hyd1 (Class II hydrophobin 1): located in, ISS
- Hyd3 (Class II hydrophobin 3): located in, ISS
